# HIF3A (hypoxia inducible factor 3 subunit alpha)

Organism: Homo sapiens
Source: ChEA3 tissue library, urinary
Content: genes co-expressed with the factor in samples of this tissue

Co-expressed genes (300):
NTRK3, MAGI2, DNMT3A, SETBP1, GTF2IRD2B, GRIK2, DENND2A, COL21A1, PRDM11, TFDP2, ITGA9, DPP6, MEIS2, ARHGAP28, ADGRA2, SSBP2, TCF21, DOC2B, CACNA1G, AFF3, FRMD4A, STARD9, SPEF2, GARRE1, ADAM33,
NPAS3, ZNF532, KAT6B, COLEC12, ZNF677, KANK2, PHLDB1, ST6GAL2, ZNF660, HYDIN, RFTN2, ELN, CACNA1C, NPHP3, TYRO3, CYP27C1, CNKSR3, KANK4, SENP7, RBM5, RYR3, OLFML3, SCUBE3, EMILIN1, ZNF835,
ADAMTS16, ZNF542P, CLIP3, HDAC4, TCF7L1, FLRT2, KCNMB1, ARHGEF9, PKDCC, PTCH1, ADAMTS15, LGI1, NPHP1, IL11RA, ZNF844, CPAMD8, FBXL7, EPC1, DCHS1, CCDC40, EBF1, NCAM1, PHACTR4, DAAM2, LUC7L,
RNF144A, GHR, DACH2, SIDT2, HIC1, MEIS1, ZNF618, WTIP, FREM1, TRIB2, ZNF135, PARD3B, PLAGL1, GPALPP1, PLEKHG2, NREP, GTF2IRD2, MYOCD, ZNF785, GLI1, GAS7, ABI2, NAALAD2, STON1, CDH7,
USP8, PCDHGA6, TMEM119, PDE11A, FBLN7, TSPYL3, ROBO2, COL9A1, PARP11, ICA1L, ZNF423, NOVA1, KIAA1210, S1PR2, PDZRN3, HOOK3, BTBD19, MSANTD1, RBFOX3, CD248, ZNF667, CORIN, SNX29P2, LRCH3, SPACA6,
PINLYP, ALDH1A2, ZNF426, CSAD, RIMBP2, ZNF26, PLXNA4, SULT1E1, GPR173, YPEL1, SBSPON, HNRNPA1P54, THSD7A, LRRC4C, CEP112, EDN3, IKZF4, SMAD9, TRIL, ZNF397, KIF6, HEPH, NR2F2, UNGP1, FNDC5,
PLEKHD1, AP4S1, GPC3, ZNF793, MYCBPAP, ADAMTS10, GPX7, BMPR1A, ZNF827, BOC, COL28A1, RBM6, NFATC4, SLC27A1, SLC4A8, SEPTIN7P2, QTMAN, SCN2B, PCOLCE, ZNF568, RP11-111M22.2, ZFP14, IL17RD, ABCC9, COL9A3,
CLK3, PTN, MYH7B, SRGAP1, PDGFRB, BTNL2, PCDHGA8, CCDC30, ARL10, PLEKHG4B, DACH1, RET, WDR86, GRM7, XKR4, DAAM1, GFRA2, CD22, PDGFRA, SCAI, WFDC1, CHRNA7, PEG3, WBP2NL, PDE1B,
USP6, RTL5, OLFML1, ZNF605, SAG, GRM6, EFHC1, CXCL12, CDH11, NRXN1, CCDC57, VWC2, DACT3, UPF3A, ZNF347, PCDH18, POGZ, ZNF334, WHAMMP2, ALG9, ARMC9, RSF1, CICP27, EDNRA, DRC8,
CROCCP3, ZNF268, ANGPT1, FAM227A, RASSF9, AGBL1, RPS6KA6, RAB2B, DNAH9, PLEKHH2, KCNAB3, ZNF606, CFAP221, SLIT3, MCF2L2, MROH7, TTC14, KIN, ZNF429, GOLGA6L9, CBFA2T2, RPLP0P2, IL1RAPL1, AGTR2, DYNC2I1,
C1QTNF7, NRIP2, RABL2B, TMEM132C, DOK6, CTD-2554C21.2, CFAP251, RILPL1, COL16A1, LRRC74B, CEP89, SLC29A4, SEMA4C, CTCFL, SLC25A45, PPM1K, LDB2, LRRIQ1, OPHN1, PEAK1, RNF24, METTL21A, EYA3, PDS5B, TENM4,
MOGAT3, CLK4, ZNF774, YTHDC1, SPMIP5, C12orf76, CHRNB4, C1QTNF3, ZC3H8, NYNRIN, NOX3, MBD5, SPATS2, FOXC2, ABCD4, CYP1A2, MEST, TCTN1, OPRM1, KCNB1, DNAL1, DOCK7, RNF115, EHMT1, ZNF44
